Familial Cerebral Amyloid Angiopathy
Homo sapiens, Harmonizome dataset DisGeNET Gene-Disease Associations

Link: https://www.disgenet.org/browser/0/1/0/C0268393
Set type: disease
Association: gene-disease associations curated from genetic association studies
Measurement: genetic association by data aggregation from genome-wide association and other genetic association studies

Genes (18):
- APOE (apolipoprotein E)
- SPP1 (secreted phosphoprotein 1)
- CST3 (cystatin C)
- TSHZ1 (teashirt zinc finger homeobox 1)
- GFAP (glial fibrillary acidic protein)
- APP (amyloid beta precursor protein)
- CTSD (cathepsin D)
- HSPG2 (heparan sulfate proteoglycan 2)
- ACTB (actin beta)
- SYP (synaptophysin)
- FAP (fibroblast activation protein alpha)
- FN1 (fibronectin 1)
- ITM2B (integral membrane protein 2B)
- CD68 (CD68 molecule)
- SDC2 (syndecan 2)
- PTPRC (protein tyrosine phosphatase receptor type C)
- HSPB8 (heat shock protein family B (small) member 8)
- ITGAX (integrin subunit alpha X)
